Organism: Canis lupus familiaris
Source: Gene Ontology annotations
Aspect: biological process
Evidence codes: IEA electronic annotation

Genes annotated directly (1):
- NRP2 (neuropilin 2): involved in, IEA

GO term: facioacoustic ganglion development
The process whose specific outcome is the progression of an acoustico-facial VII-VIII ganglion complex over time, from its formation to the mature structure.
Identifier: GO:1903375
Synonyms: acoustico-facial VII-VIII ganglion complex development; acousticofacial ganglion development; facio-acoustic ganglion complex VII-VIII development; facio-acoustic ganglion development; facio-acoustic VII-VIII ganglion complex development
Parent terms: is a cranial ganglion development
